Organism: Macaca mulatta
Source: Gene Ontology annotations
Aspect: molecular function
Evidence codes: IEA electronic annotation

Genes annotated directly (1):
- NLRP6 (NLR family pyrin domain containing 6): enables, IEA

GO term: double-stranded RNA immune receptor activity
Combining with a double-stranded RNA and transmitting the signal to initiate an innate immune response.
Identifier: GO:7770072
Synonyms: dsRNA immune receptor activity
Parent terms: is a pattern recognition receptor activity
